# Leber congenital amaurosis 7

Organism: Homo sapiens
Source: GenCC gene-disease validity submissions

Genes (1):
- CRX (cone-rod homeobox): definitive (semidominant, Ambry Genetics); limited (autosomal recessive, Ambry Genetics); strong (autosomal recessive, Labcorp Genetics (formerly Invitae)) PMID:9931337 PMID:10581037; strong (autosomal dominant, Labcorp Genetics (formerly Invitae)) PMID:9390562 PMID:11328746; 1 more

Identifier: MONDO:0013449
